GO0031663 lipopolysaccharide mediated signaling pathway
Mus musculus, miEAA, miRWalk GO mature

microRNAs (25):
mmu-let-7e, mmu-let-7e-5p, mmu-miR-106b-5p, mmu-miR-122-5p, mmu-miR-124-3p, mmu-miR-125b-5p, mmu-miR-136-5p, mmu-miR-141-3p, mmu-miR-143-3p, mmu-miR-145a-5p, mmu-miR-146a-5p, mmu-miR-149-5p, mmu-miR-15a-5p, mmu-miR-17-5p, mmu-miR-19b-3p, mmu-miR-200b-3p, mmu-miR-200c-3p, mmu-miR-20a-5p, mmu-miR-298-5p, mmu-miR-30e-5p, mmu-miR-324-3p, mmu-miR-340-5p, mmu-miR-351-5p, mmu-miR-425-5p, mmu-mir-483
